TG(16:0/20:2n6/18:3(6Z,9Z,12Z))
Homo sapiens, Harmonizome dataset HMDB Metabolites of Enzymes

Link: http://www.hmdb.ca/metabolites/HMDB44319
Set type: metabolite
Association: protein-metabolite associations by manual literature curation
Measurement: association by literature curation

Genes (34):
- APOE (apolipoprotein E)
- APOA5 (apolipoprotein A5)
- MGLL (monoglyceride lipase)
- PNPLA3 (patatin like domain 3, 1-acylglycerol-3-phosphate O-acyltransferase)
- CPT2 (carnitine palmitoyltransferase 2)
- LPL (lipoprotein lipase)
- DGAT2 (diacylglycerol O-acyltransferase 2)
- CEL (carboxyl ester lipase)
- CETP (cholesteryl ester transfer protein)
- PNLIPRP1 (pancreatic lipase related protein 1)
- APOC3 (apolipoprotein C3)
- PNLIP (pancreatic lipase)
- PNLIPRP2 (pancreatic lipase related protein 2 (gene/pseudogene))
- APOB (apolipoprotein B)
- PLB1 (phospholipase B1)
- LIPA (lipase A, lysosomal acid type)
- CD36 (CD36 molecule (CD36 blood group))
- MOGAT1 (monoacylglycerol O-acyltransferase 1)
- LIPE (lipase E, hormone sensitive type)
- MTTP (microsomal triglyceride transfer protein)
- LIPG (lipase G, endothelial type)
- MOGAT2 (monoacylglycerol O-acyltransferase 2)
- LIPC (lipase C, hepatic type)
- P4HB (prolyl 4-hydroxylase subunit beta)
- LIPF (lipase F, gastric type)
- SLC27A1 (solute carrier family 27 member 1)
- MOGAT3 (monoacylglycerol O-acyltransferase 3)
- CES1 (carboxylesterase 1)
- APOA4 (apolipoprotein A4)
- PNPLA4 (patatin like domain 4, phospholipase and triacylglycerol lipase)
- CPT1A (carnitine palmitoyltransferase 1A)
- DGAT1 (diacylglycerol O-acyltransferase 1)
- CPT1B (carnitine palmitoyltransferase 1B)
- APOA1 (apolipoprotein A1)
